Organism: Homo sapiens
Source: Gene Ontology annotations
Aspect: molecular function
Evidence codes: IEA electronic annotation

Genes annotated directly (1):
- TRMT44 (tRNA methyltransferase 44 homolog): enables, IEA

GO term: tRNA(Ser) (uridine(44)-2'-O-ribose)-methyltransferase activity
Catalysis of the reaction: Catalysis of the reaction: S-adenosyl-L-methionine + uridine44 in tRNASer = 2'-O-methyluridine44 in tRNASer + H+ + S-adenosyl-L-homocysteine.
Identifier: GO:0141101
Synonyms: tRNA(Ser) (uracil(44)-2'-O-)-methyltransferase activity; tRNA(Ser) (uridine(44)-2'-O-)-methyltransferase activity
Parent terms: is a tRNA (uridine) methyltransferase activity
